Organism: Mus musculus
Source: Alliance of Genome Resources disease annotations
Evidence codes: IEA electronic annotation

Associated genes (9):
- Cdkn1a (cyclin dependent kinase inhibitor 1A): marker via orthology, IEA based on CDKN1A (Hsa)
- Cdkn2a (cyclin dependent kinase inhibitor 2A): marker via orthology, IEA based on Cdkn2a (Rno)
- Fas (Fas cell surface death receptor): marker via orthology, IEA based on FAS (Hsa)
- Fasl (Fas ligand): marker via orthology, IEA based on FASLG (Hsa)
- Gstt1 (glutathione S-transferase, theta 1): implicated via orthology, IEA based on GSTT1 (Hsa)
- Myc (Myc proto-oncogene, bHLH transcription factor): implicated via orthology, IEA based on Myc (Rno)
- Ptgs2 (prostaglandin-endoperoxide synthase 2): implicated via orthology, IEA based on PTGS2 (Hsa)
- Trp53 (transformation related protein 53): marker via orthology, IEA based on Tp53 (Rno)
- Trpa1 (transient receptor potential cation channel, subfamily A, member 1): implicated via orthology, IEA based on TRPA1 (Hsa)

Further genes annotated to more specific terms (240):
Rictor, Cdc5lrt9, H2-Aa, Ptges, Fanca, Stat3, Acod1, Egfr, Ang4, Runx2, Mir494, Psmb9, Il13, Htra1, Wrap53, Cd40lg, Mir193a, Ercc1, Il1b, Pecam1, Cdc5lrt10, Sec14l4, Mir432, Xpo1, Ptprt,
Ccl26, Gmppa, Efnb2, Fap, Cyp1a1, Eftud2, Cyp24a1, Bud13, Ca12, Il4ra, Sec14l1, Alb, Il1r2, Cyp2c50, Ascc1, Gstp3, Tap1, Shh, Ang, Mmp12, Myd88, Rad21, Bmp4, Hoxb7, Runx1,
Hnf1b, Spen, H2-Ab1, Emx2, Ptch1, Dpp4, Kdr, Abl1, Cldn3, Tnfrsf10b, Sox2, Ptger2, Mycs, Cyp2c37, Dnmt3b, Tgfb1, Krt14, Dync2h1, Cyp2c29, Axin1, Tnfaip3, Pagr1a, Cxcl1, Ephb4, Slc1a5,
Grb7, Mirc1, Pbx3, Foxp1, Jak2, Cdc5l, Col14a1, Smo, Il10, Fubp1, Krt7, Bhlhe41, Mir155, Mir10a, Vdr, Cenpc1, Mir31, Mmp14, Cdc5lrt7, Cyp2c38, Sod2, Erbb4, Slc7a5, Gata6, Vsig10l,
Chrnb4, Cdc5lrt8, Ghrl, Gstp1, Gstm6, Tet3, Igfbp3, B3gat2, Ang5, Cbx8, Muc2, Vipr1, Mxi1, Ankrd27, Ptger3, Ctnna3, Cdc5lrt4, Cyp1b1, Cyp26a1, Dcc, Tnf, Rnf6, Mir127, Ang6, Megf10,
Mycn, Rfc1, Cthrc1, Sec14l5, Gpx7, Setd5, Hmox1, Xrcc1, Slc67a1, Kmt2c, Mir223, Birc3, Zic3, Lzts1, Ccl5, Mmp3, Spry2, Akt1, Chrna5, Qsox1, Tbc1d32, Tjp1, Kdm5b, Brca1, Cyp2c39,
Fes, Aaas, Foxa1, Runx3, Ptgs1, Bmi1, Tet2, Mmp1a, Pcsk5, Clptm1l, Socs1, Ndc1, Msr1, Bst2, Ezh2, Fgfr4, Gli2, Arid1a, Fgf2, Cdkn2b, Epb41l3, Azgp1, Pik3ca, Mlh1, Fat1,
Gstm2, Azin1, Gpx3, Atm, Tgfbr2, Cldn4, Mbd4, Chrna7, Ptger4, Mgmt, Wwox, Ctsb, Cdc5lrt1, Cyp19a1, Nos3, Tert, Cdc5lrt5, Kat2b, Rhbdf2, Sult1a1, Fn1, Mmp2, Gstm3, Gstp2, Sec14l2,
Cxcr4, Ang2, Bcl2, Mki67, Brca2, Slc16a10, Map3k1, Ehmt2, Bmp6, Cdx2, Sec14l3, Pla2g2a, Nog, Msh2, Casp8, Trp63, Ang3, Gstm1, Junb, Cdc5lrt6, Kdm6a, Tap2, Fbn1, Kdm4c, Becn1,
Mmp1b, Dab2ip, Lmna, Tlr2, Calr, Cplane2, Pten, Idh2, Ehmt1, Ift172, Il5, Nos1, Kmt2d, F11r, Mmp9

Disease: esophageal disease
A gastrointestinal system disease that is located in the esophagus.
Identifier: DOID:6050
Synonyms: esophageal diseases
Parent terms: is a gastrointestinal system disease
Child terms with annotated genes: esophageal atresia (11); esophageal varix (1); esophagitis (32); Esophageal Neoplasms (171); Deglutition Disorders (19); Esophageal Fistula (16); dyskinesia of esophagus (18); Barrett's esophagus (26)
